nasopharynx carcinoma
Xenopus tropicalis, Alliance of Genome Resources disease annotations

A pharynx cancer that is located in the nasopharynx, the uppermost region of the pharynx or throat, where the nasal passages and auditory tubes join the remainder of the upper respiratory tract.

Identifier: DOID:9261
Synonyms: cancer of nasopharynx; cancer of the nasopharynx; malignant nasopharyngeal tumor; malignant neoplasm of nasopharynx; nasopharyngeal cancer; nasopharyngeal cancers
Parent terms: is a respiratory system cancer; is a pharynx cancer; is a carcinoma; is a Nasopharyngeal Neoplasms
Evidence codes: IEA electronic annotation

Associated genes (54):
- xrcc1 (X-ray repair complementing defective repair in Chinese hamster cells 1): implicated via orthology, IEA based on XRCC1 (Hsa)
- fubp1 (far upstream element binding protein 1): marker via orthology, IEA based on FUBP1 (Hsa)
- rad52 (RAD52 homolog, DNA repair protein): marker via orthology, IEA based on RAD52 (Hsa)
- dab2ip (DAB2 interacting protein): marker via orthology, IEA based on DAB2IP (Hsa)
- gstm1 (glutathione S-transferase mu 1): marker via orthology, IEA based on GSTM1 (Hsa)
- cxcr4 (C-X-C motif chemokine receptor 4): marker via orthology, IEA based on CXCR4 (Hsa)
- arid1a (AT-rich interaction domain 1A): marker via orthology, IEA based on ARID1A (Hsa)
- snrpg (small nuclear ribonucleoprotein polypeptide G): marker via orthology, IEA based on SNRPG (Hsa)
- LOC100488106 (peptidyl-prolyl cis-trans isomerase): marker via orthology, IEA based on PPIA (Hsa)
- rac1 (Rac family small GTPase 1): marker via orthology, IEA based on RAC1 (Hsa)
- vegfb (vascular endothelial growth factor B): marker via orthology, IEA based on VEGFA (Hsa)
- snrpf (small nuclear ribonucleoprotein polypeptide F): marker via orthology, IEA based on SNRPF (Hsa)
- fgfr4 (fibroblast growth factor receptor 4): marker via orthology, IEA based on FGFR4 (Hsa)
- grin2a (glutamate receptor, ionotropic, N-methyl D-aspartate 2A): marker via orthology, IEA based on GRIN2A (Hsa)
- kmt2c (lysine methyltransferase 2C): marker via orthology, IEA based on KMT2C (Hsa)
- fosl2 (FOS-like antigen 2): marker via orthology, IEA based on FOSL2 (Hsa)
- brca1 (breast cancer 1): implicated via orthology, IEA based on BRCA1 (Hsa)
- atr (ATR serine/threonine kinase): marker via orthology, IEA based on ATR (Hsa)
- kdm3a (lysine (K)-specific demethylase 3A): marker via orthology, IEA based on KDM3A (Hsa)
- ddr2 (discoidin domain receptor tyrosine kinase 2): marker via orthology, IEA based on DDR2 (Hsa)
- LOC100495470 (mucin-5AC): marker via orthology, IEA based on Muc5b (Rno)
- nos2 (nitric oxide synthase 2): implicated via orthology, IEA based on NOS2 (Hsa)
- stat3 (signal transducer and activator of transcription 3 gene 1): marker via orthology, IEA based on STAT3 (Hsa)
- bcl2 (B-cell CLL/lymphoma 2): marker via orthology, IEA based on BCL2 (Hsa)
- chrna5 (cholinergic receptor nicotinic alpha 5 subunit): implicated via orthology, IEA based on CHRNA5 (Hsa)
- ccnd2 (cyclin D2): marker via orthology, IEA based on CCND2 (Hsa)
- spen (spen family transcriptional repressor): marker via orthology, IEA based on SPEN (Hsa)
- csf1r (colony stimulating factor 1 receptor): implicated via orthology, IEA based on CSF1R (Hsa)
- atm (ATM serine/threonine kinase): marker via orthology, IEA based on ATM (Hsa)
- jak2 (Janus kinase 2 (a protein tyrosine kinase)): marker via orthology, IEA based on JAK2 (Hsa)
- kdrl (kinase insert domain receptor like): marker via orthology, IEA based on FLT1 (Hsa)
- trpa1 (transient receptor potential cation channel, subfamily A, member 1): marker via orthology, IEA based on TRPA1 (Hsa)
- tp53 (tumor protein p53): implicated via orthology, IEA based on TP53 (Hsa)
- vegfa (vascular endothelial growth factor A): marker via orthology, IEA based on VEGFA (Hsa)
- mapk14 (mitogen-activated protein kinase 14): implicated via orthology, IEA based on MAPK14 (Hsa)
- xpc (xeroderma pigmentosum, complementation group C): implicated via orthology, IEA based on XPC (Hsa)
- calr (calreticulin): marker via orthology, IEA based on CALR (Hsa)
- c4bpa.2 (complement component 4 binding protein alpha gen 2): implicated via orthology, IEA based on CR2 (Hsa)
- snrpe (small nuclear ribonucleoprotein polypeptide E): marker via orthology, IEA based on SNRPE (Hsa)
- efnb2 (ephrin B2): marker via orthology, IEA based on EFNB2 (Hsa)
- erbb3 (erb-b2 receptor tyrosine kinase 3): marker via orthology, IEA based on ERBB3 (Hsa)
- clptm1l (CLPTM1-like): marker via orthology, IEA based on CLPTM1L (Hsa) | implicated via orthology, IEA based on CLPTM1L (Hsa)
- snrpd1 (small nuclear ribonucleoprotein D1 polypeptide): marker via orthology, IEA based on SNRPD1 (Hsa)
- gpx1 (glutathione peroxidase 1): implicated via orthology, IEA based on GPX1 (Hsa)
- tet2 (tet methylcytosine dioxygenase 2): implicated via orthology, IEA based on TET2 (Hsa)
- kdr (kinase insert domain receptor): marker via orthology, IEA based on KDR (Hsa)
- ezh2 (enhancer of zeste 2 polycomb repressive complex 2 subunit): marker via orthology, IEA based on EZH2 (Hsa)
- tert (telomerase reverse transcriptase): marker via orthology, IEA based on TERT (Hsa)
- ppia (peptidylprolyl isomerase A (cyclophilin A)): marker via orthology, IEA based on PPIA (Hsa)
- dmbt1l (deleted in malignant brain tumors 1 protein like): marker via orthology, IEA based on CD163 (Hsa)
- nos3 (nitric oxide synthase 3): implicated via orthology, IEA based on NOS3 (Hsa)
- map2k4 (mitogen-activated protein kinase kinase 4): implicated via orthology, IEA based on MAP2K4 (Hsa)
- stat3.2 (signal transducer and activator of transcription 3, gene 2): marker via orthology, IEA based on STAT3 (Hsa)
- src (SRC proto-oncogene, non-receptor tyrosine kinase): marker via orthology, IEA based on SRC (Hsa)
